Organism: Mus musculus
Source: miEAA, GO Annotations indirect mature

microRNAs (5):
- mmu-miR-19b-3p
- mmu-miR-24-3p
- mmu-miR-26a-5p
- mmu-miR-425-5p
- mmu-miR-9-5p

microRNA set: xylosyl alpha-1,3-xylosyltransferase activity (GO:0140560)
